Unilateral renal hypoplasia
Homo sapiens, Human Phenotype Ontology gene annotations

One sided hypoplasia of the kidney.

Identifier: HP:0012583
Synonyms: Small kidney on one side; Underdeveloped kidney on one side
Parent terms: is a Renal hypoplasia

Genes with this phenotype in their diseases (7):
- ALDH3A2 (aldehyde dehydrogenase 3 family member A2): Sjögren-Larsson syndrome (ORPHA:816, very rare)
- C2CD3 (C2 domain containing 3 centriole elongation regulator): orofaciodigital syndrome type 14 (OMIM:615948, 1/2)
- H4C5 (H4 clustered histone 5): Tessadori-Van Haaften neurodevelopmental syndrome 3 (OMIM:619950, 1/17)
- HRAS (HRas proto-oncogene, GTPase): Phakomatosis pigmentokeratotica (ORPHA:2874, very rare)
- MCM5 (minichromosome maintenance complex component 5): Meier-Gorlin syndrome 8 (OMIM:617564, 1/1)
- PLXNA1 (plexin A1): Dworschak-Punetha neurodevelopmental syndrome (OMIM:619955, 1/7)
- SIX5 (SIX homeobox 5): branchiootorenal syndrome 2 (OMIM:610896, 1/4)
